GO term: 3-beta-hydroxysteroid dehydrogenase [NAD(P)+]/C4-decarboxylase activity
Species: Rattus norvegicus
Database: Gene Ontology annotations
Description: Catalysis of the reaction: a 3-beta-hydroxysteroid-4-alpha-carboxylate + NADP+ = a 3-oxosteroid + CO2 + NADPH.
Identifier: GO:0000252
Synonyms: 3beta-hydroxy-4beta-methyl-5alpha-cholest-7-ene-4alpha-carboxylate:NAD(P)+ 3-oxidoreductase (decarboxylating); C-3 sterol dehydrogenase (C-4 sterol decarboxylase) activity
Parent terms: is a steroid dehydrogenase activity, acting on the CH-OH group of donors, NAD or NADP as acceptor
Child terms with annotated genes: 3-beta-hydroxysteroid dehydrogenase (NAD+)/C4-decarboxylase activity (1)
Aspect: molecular function
Evidence codes: IEA electronic annotation; ISO sequence orthology; ISS sequence or structural similarity

Genes annotated directly (1):
- Nsdhl (NAD(P) dependent 3-beta-hydroxysteroid dehydrogenase NSDHL): enables, IEA; ISS; ISO
